GO term: DNA ligase IV complex
Species: Bos taurus
Database: Gene Ontology annotations
Description: A eukaryotically conserved protein complex that contains DNA ligase IV and is involved in DNA repair by non-homologous end joining; in addition to the ligase, the complex also contains XRCC4 or a homolog, e.g. Saccharomyces Lif1p.
Identifier: GO:0032807
Synonyms: DNA ligase IV-XRCC4 complex
Parent terms: is a nonhomologous end joining complex; is a nuclear protein-containing complex
Aspect: cellular component
Evidence codes: IBA biological aspect of ancestor; IEA electronic annotation

Genes annotated directly (2):
- LIG4 (DNA ligase 4): part of, IBA; IEA
- NHEJ1 (non-homologous end joining factor 1): part of, IBA
